microRNA: mmu-miR-29c-3p (part 2 of 2)
Species: Mus musculus
Database: DIANA-TarBase v9

Targets supported by HITS-CLIP, continued:
P2ry1, Erlin1, Parvb, Rasgrp1, Spryd3, Atosa, Unc13b, Exd2, Neil1, Lrp6, Fbxo7, Ncapd3, Eed, Mlxip, Nectin1, Sgk3, Copb1, Pmpcb, Ypel2, Zfp322a, Rnf167, Tcf4, St8sia1, Itpripl2, Wdr11,
Mid1ip1, Fgf2, Paics, Proser1, Pan2, Marchf9, Plagl2, Sufu, N4bp2l2, Gtf2e2, Zc3h12d, Dennd6a, Eif5b, Gnptab, Map3k1, Garre1, Polr2g, Sugp2, Limch1, Ints11, Dipk2a, Serinc3, Cutc, Arhgef18, Pura,
Rab18, Ybx3, Notch1, Pbk, Map3k2, 1110002E22Rik, Cchcr1, Myadm, Popdc2, Ube2d3, Gsn, Helb, Prkx, Tgoln1, Nagpa, Hspbp1, Cnot9, Polh, Cox6a1, Efl1, Psmb7, Ccdc47, Runx1t1, S1pr4, Usp37,
Fbxo3, Apex2, Rnf150, Atp6v0d1, Slc35b2, Cldn4, Ctla4, Trim23, Tmem39a, Rgs19, Pyroxd1, Irf8, Wdr89, Ivns1abp, Rcor3, Vps37c, Gcn1, Ankfy1, Mdm2, Snap29, Ddias, Slc16a1, Rsbn1l, Nars1, Capn1,
Cluh, Haus6, Ide, Slit3, Ripor2, Phf20, Cand1, Igtp, Otulinl, Zfp568, Ehhadh, Stim2, Plod1, Etfb, Zdhhc20, Psat1, Ssh3, Desi2, Ch25h, Zfp36l1, Akap11, Klhl11, Med21, Sult1a1, Sergef,
Chtop, Kbtbd11, Znfx1, Tmem70, Slc25a13, Clcn3, Micos10, Zmynd11, Slf2, Nanp, Lcp1, Dcaf10, Actr6, Tmtc1, Kdelr1, Cnot6, Ncoa1, Piga, Map1a, Parp3, Rhot1, Tmpo, Il6ra, Tiam1, Ippk,
Mdfic, Abcf2, Trim44, Tgif2, Ap3b1, Gabpb2, Noc4l, Clspn, Fbxl5, Siglec1, Nde1, Nop56, Ube2k, Akap6, Bod1l, Exoc6, Pold1, Eif5a, Cltc, Stag1, Slc12a2, Helz2, Idh3a, Galk1, Prnp,
Lman1, Tpst2, Mier2, Actn1, Ncoa7, Tmem38b, Kmt2d, Stx16, Ube2j1, Mapre1, Eif3i, Fam120a, Pdk1, Hspb1, Psma3, Cyb5a, Cwc15, Mllt3, Usp14, Tmem128, Tgm2, Tars2, Gem, Reep5, Pms2,
Aftph, Wrn, Kcmf1, Ccser2, Hnrnpr, Lrrk2, Kmt5c, Fbxl3, Txn1, Cpsf6, Ppp2ca, Mkrn2, Rnf217, Rpl15, Treml2, Dars1, Tex10, Cbx5, Calr, Lcor, Zfp318, Mboat7, Gin1, Kif15, Fnbp1,
Irak3, Atxn10, Trip12, Ndufaf5, Luzp1, S1pr1, Mtor, E2f8, Irf2bp2, Cpeb3, Arf1, Fam168a, Mif4gd, Rev1, Nbeal1, Strn4, Pygo2, Rtel1, Fam114a2, Lamp2, Cfap20, Dhcr24, Ing4, Fam3a, Atp5mj,
Tbc1d14, Slmap, Pfas, Wdr1, Rad51b, Ghitm, Zbtb18, Osbpl1a, Lsm4, Gmip, Eif4ebp2, Opa1, Plekha1, Hnrnpul1, Ppp2r1b, Rbm33, Trib2, Hsdl2, Dab2ip, Sacm1l, Mindy2, Nme1, Eif4g1, Septin2, Tspan13,
Gorasp2, Mypn, Vcl, Pals2, Snhg4, Usp33, 9530068E07Rik, Plcxd2, Pxmp4, Kmt5b, Rps6kc1, Dazap2, H1f5, Narf, Msantd4, Nup50, Jchain, Zc3hc1, Srpk2, Taf5l, Tmem218, Tmtc2, Nif3l1, Prkar1a, Pdp1,
Kctd5, Wdfy3, Septin11, Rragd, Pot1a, Smarcc2, C5ar1, Gstp1, Cacul1, Dynll2, Zeb1, Kdm5a, Dpf2, Dhrs1, Arf5, Fam53a, Smarca5, Ube2z, Arhgap19, Dusp2, Zfp451, H1f2, Usp25, Ppp4r3b, Hbp1,
Fancc, Adar, Pde4dip, Nanos1, Gpr107, Mical1, Dpp8, Ucp2, Trim33, Zzef1, Ergic2, Abca2, Apeh, Eif2s3y, Pa2g4, Pip5k1c, Cdk5r1, Ppm1k, Cdip1, Gabarapl1, Gsap, Baz1a, Exoc2, Fkbp1b, Wdr45,
Ibtk, Gabpb1, H1f0, Acvr1b, Xrn2, Dnajc18, Rnf38, Atp5pf, Ezh1, Dbt, Prdx4, Mbtps1, Pla2g15, Upf3b, Upp1, Atg9a, 4921524J17Rik, Larp4, Hspb7, Acsbg1, Ipo5, Clk4, Ncor1, Zdhhc24, Nck1,
Chic2, Adck5, Dnaaf5, Rbm14, Trak1, Tacc2, Sec24d, Anpep, Cfap97, Atxn1, Slf1, Uba6, Egr1, Laptm4a, Samsn1, Usf1, Slc9a6, Tbc1d24, Hcls1, Acadvl, Mapk8, Pak2, Kdm3a, Ccdc71l, Elavl1,
Tusc2, Trim37, Nipbl, Cd48, Abitram, Rnf111, Sorl1, Rasd1, H1f3, Cdk12, P2ry2, Cog5, Gbp8, Zfp275, Mrpl1, Rnf19b, Zfp395, Spint2, Rbbp6, Utrn, Serf2, Per1, Tmtc3, Dpysl2, Zfand5,
Nedd4, Bub3, Hsd17b12, Acss2, Pum2, Nusap1, Rdh11, Lrba, Ier5, Klhl20, Kif16b, Pbx3, Uvrag, Banf1, Mad2l1bp, Utp15, Slc44a2, Arid1b, Arhgap21, Mta2, Mtrr, Tcp11l2, Nphp3, Usp13, Mcm6,
Insr, Oxr1, Map2k3, Suv39h1, Senp6, Mllt10, Zfp654, Dusp6, Elf4, Cep131, Edc3, Arhgef6, Igf2r, Tm6sf1, Txndc11, Appl1, Yy1, Cxxc5, Spred2, Smap1, Sirt6, Creg1, Depdc1a, Ddx27, Malt1,
Sdhb, Cog1, Ahi1, Copz1, Saal1, Elp1, Pofut1, B2m, Irgm2, Kifap3, Cdc27, Dusp5, Atp6v1b2, Syncrip, Tuba1a, Camk2g, Exoc3, Alcam, Ywhaz, Slc28a2b, Ap2s1, Rapgef6, Lamc1, Arhgap9, Sec22b,
Mfsd12, Atad5, Ireb2, Peds1, Zswim8, Sdhaf4, Eml4, Eno1, Nup133, Ddx6, Rbak, Coro7, Psmb2, Serpinh1, Dync1i2, Papola, Ndufv1, Rab11fip5, Vwa8, Tmem60, Prrc2c, Jup, Paip2, Kif20a, Ehmt1,
Faah, Dync1h1, Arid4a, Alkbh5, Orc5, Brd1, Cnbp, Top2a, Ythdf2, Ankle2, Ptgds, Nup214, Ypel5, Il6st, Nicn1, Ccnl1, Elmod2, Prdm1, Dmap1, Polr3b, Cish, Mettl15, Jagn1, Nfyb, Ppm1g,
Gipc1, Lpin1, Desi1, Arhgef40, Ywhah, Sgf29, Cdc40, Gpr174, Plekhf2, Psap, Setx, Far1, C1qb, Rhob, Aagab, Ankrd49, Ubxn2b, 2510039O18Rik, Kif13b, Lgals3bp, Fam241a, Rbbp4, Etf1, Polr2a, Blk,
Wdr6, Rnf145, Slc4a2, C9orf72, Hnrnpk, Cast, Myo18a, Ypel3, Srsf11, Inpp5a, Frem2, Klhl24, Gbp2, Wnt9b, Kif3b, Nod2, Git2, Pcyox1, BC005561, Cd2, Xylt2, Nsf, Slc35b1, Fam91a1, Tnf,
Sema4d, Sik3, Cpne3, Atad2, Zxdc, Cnot4, Txndc17, Lrrc8b, Msl1, Ppp1r3a, Mon1a, Anapc11, Tbx21, Lrrc32, Gstcd, Gga3, Pitpnm1, Mical2, Ddx17, Unc45b, Saraf, Kctd3, Relch, Pphln1, Aldoart2,
Usp38, Tprg1l, Hbegf, Bag6, Prkab2, Tmed9, Tmem33, Mtf2, Huwe1, Agtr1a, Gfpt1, Gpat4, Setd5, Acat1, Cdk9, Chfr, Prkag1, Arrb1, Nfatc3, Atf3, Efr3a, Smc5, Pex1, Fndc3a, Dyrk2,
Xrcc4, Ctss, Med7, Pip4p1, Pip5k1a, Vrk2, Pmaip1, Cript, Psmb8, Ptgr1, Tmem135, Bzw2, Gtpbp2, Klhl12, Gstm1, Rrm2, Slc23a2, Hspa5, Eva1b, Apool, Prkca, Actr1a, Egfr, Tanc2, Hyls1,
Arfgef1, Srrt, Il1rl2, Setd6, Ski, Gatad2a, Plcl2, Topbp1, Arvcf, Usp34, Fam117b, Unk, Llgl1, Pitpnb, Ube4a, Esyt1, Slc31a1, Hcfc1, Ndufv2, Ipo9, Mettl2, Lig1, Foxm1, Ywhab, Alas1,
Maml1, Slc7a6, Abi1, Arhgef1, Basp1, Spns1, Ppp1r15a, Setd2, Setd7, Pard6b, Gmps, Ssh1, Strn3, Prkar2a, Eif4g2, Zcchc7, Usp28, Tkt, Taco1, Sesn1, Gar1, Cnot7, Fancf, Arap1, Atp6v1h,
Ago2, Col4a1, Golga3, Bmal1, Txnip, Trappc5, Qki, Dhx36, Gm20604, Kat7, Pml, Tmem179b, Egln3, Bcorl1, Dna2, Ndrg2, Sptbn1, Btaf1, Tedc1, Use1, Tshz1, Fbrsl1, Nsun4, Npepl1, Mink1,
Zfp462, Cdk4, Syvn1, Lrp10, Tram1, Dsp, Dgcr2, Gde1, Tra2a, Map2k6, Msl3, Slc35h1, Dnajc10, Gm49320, Tfe3, Clk2, Psmc2, Herc3, Nfat5, Tmem185b, Slc39a1, Aars1, Ddx47, Ruvbl2, Mosmo,
Psmd2, Rbm39, Adgrl2, Ankrd46, Sit1, Larp7, Ccdc186, Dip2b, Ythdf1, Dennd2c, Kif20b, Actr10, Plxnb2, Gmfb, Atp8b2, Kdm6a, Bmf, Smad4, Mbnl3, Drg1, Med28, Kpna4, Glmp, Cenpf, Nup188,
Fkbp1a, Psme3ip1, Vamp3, Vps11, Ndufb6, Dstyk, Zfp292, Ddx42, Tti1, Psmg2, Cep68, Msi2, Wiz, Vps13a, Xrcc6, Rbm26, Tmem145, Ganab, Zfp706, Samd4b, Cenph, Satb2, Rc3h2, Smpdl3a, Pdcd6ip,
Nacc2, Mcrip1, Eftud2, Cd3e, Tnrc6c, Ptpn2, Col5a1, Sf3b3, Rnf169, Cebpb, Rps16, Adss2, Ints1, Naa12, Setd1b, Aff4, Pdpn, Lsm14a, Galnt6, Atxn7l3, Macf1, Zfp638, Spg11, Snx1, Ptpn23,
Tax1bp1, Cul2, Smurf1, Irag2, Glrx5, Kmt2c, Arid1a, Csgalnact2, Elovl6, Ipo11, Ccl7, Ankrd17, Srp72, Rnf138, Cnr2, Adora2b, Ahnak, Tbl3, Rrp15, Mtpn, Mgat4b, Hycc2, Yipf2, Arpc2, Atp2c1,
Safb2, Flna, Bag3, Prox1, Zdhhc9, Cflar, Camk2d, Tmem184c, Tpx2, Rps20, Ldha, Hexim1, Dctn3, Serinc5, Bap1, Krt10, Slc36a2, Cadm1, Acly, Nemp2, Ptgfrn, Ptgr3, Eif3k, Tmod3, Cdh19,
Pank4, Smc2, Dicer1, Gripap1, Dusp11, Selenop, Hipk3, Kpnb1, Tiprl, Eef1b2, Pakap, Trim28, Polr3k, Cdk19, Epc2, Btbd6, Chd9, Pafah1b2, Trib3, Hnrnpul2, Ybey, Tigd2, Tubd1, Katna1, Epdr1,
Cul5, Kidins220, Gnb1, Aff3, Dennd4a, Naa15, Ykt6, Nemf, Epas1, Dennd4b, Aplp2, Tubgcp5, Ndst2, Psmd14, Srebf2, Map3k7, Aspm, Bri3bp, Fbxo8, Rnft1, Trappc2l, Mga, Taf13, Cerk, Trim41,
Bcl2l1, Btbd7, Sun2, Cdca7, Fam168b, Sdad1, Mtres1, Jdp2, Smarcc1, Ssb, Arl5b, P4ha1, Fbxo38, Wwp1, Mtbp, Mospd2, Cnp, Atxn7, Asb3, Tpm3, Kctd17, Ugcg, Rnf103, S100pbp, Atp6ap1,
Cpeb4, Mon2, Alg2, Psmb6, Aamp, Tlr4, Efna5, Akr1a1, Arl10, Gars1, Acss1, Tnfaip8l2, Ppil2, Xpo7, Wdr59, Cct2, Colgalt1, Shkbp1, Ubr1, Rab24, Macrod2, H2bc14, Id2, Hnrnpl, Plec,
Dcun1d5, S1pr2, Cyld, Snrpb, R3hcc1l, Armcx4, Abce1, Sh3bp5l, Ccn2, Emc1, Ccs, Slc25a20, Natd1, Eng, Glg1, Pik3cb, Upf1, Bcl10, Ifrd1, Kdm7a, Bclaf1, Lama3, Eci2, B4galt1, Itgav,
Kif2a, Mtmr9, Ell2, Sft2d1rt, Ahcyl2, Chst11, Eml5, Myo9b, Slc30a7, Ccny, Marveld1, Pold3, Cers5, Zranb1, N4bp1, Ly75, Prkcd, Fads1, Nudt3, Uri1, Cnot2, Cnn2, Atp5f1b, Shq1, Rnf149,
Prpf38b, Ubn2, Abhd18, Fcho1, Ak4, Ets1, Twf1, Arl6ip1, Cyb5r3, Ssh2, Perp, Socs5, Spice1, Tmem186, Cramp1, Utp20, Btg2, Wbp11, Mrpl36, Mysm1, Pcnx4, Dcaf15, Erp29, Ash2l, Sars1,
Mitf, Ankrd44, Slc39a7, Krt6a, Clk1, Sec61a1, Rbm12, Fosl2, Ppard, Galm, Ccm2, Slc3a2, Cnot1, Trap1, Piezo1, Kansl1, Capn11, Mxd4, Cnppd1, Dr1, Ube2q1, Atp2a2, Ube2i, Mrps30, Myorg,
Ifi27l2a, Prpf6, Rc3h1, Cd101, Pkn1, Zxdb, Inpp5b, Pcdh7, Snx6, Numa1, Hs2st1, Cd47, Slc20a2, Pnisr, Fance, Wdr33, B230219D22Rik, Rnf6, Cbx8, Zc3h13, Yod1, Cyth1, Vps37b, Map2k2, Tnpo2,
Miga1, Usp40, Itk, Foxo1, Wac, Zdhhc15, Chd7, Gimap9, Tmem245, Tmem250, Plxna1, Hectd4, Apaf1, Rgs12, Tubb5, Wdfy1, Gm49396, Atg7, Vdac2, Ecpas, Slc35d1, Gss, Smarcad1, Pias4, Rhoc,
Stat5a, Ncoa6, Akirin1, Mier3, Adpgk, 4930579G24Rik, Supt16, Klhdc10, Inpp4b, Pabpc1l, Tapt1, Eefsec, Haus3, Bcl2l11, Mapre2, D5Ertd579e, Necap1, Tcirg1, Cdkn1a, Slc12a9, Stat6, Atp11b, Sema4b, Ccdc126, Tmbim4,
Nap1l1, Dop1b, Plin4, Tep1, Pigk, Pdk2, Nsd1, G2e3, Mgat4a, Hdac2, Ahnak2, Hspa4l, Chm, Dnajb6, Zdhhc12, Dkc1, Notch2, Cdc7, Tor1b, Arhgef17, Map4, Tram2, Pfkp, Trip10, Glcci1,
Gk5, Arl5c, Sacs, Dvl1, Hif3a, Tet2, Pex26, Dtl, Fermt2, Dscc1, Jpt2, Ints2, Pdcd10, Nppb, Lama2, Golph3, Gdi1, Gfod1, Bik, Dcaf1, Mthfd1l, Pde2a, Emc6, Ecd, Prmt1,
Myh6, Prcc, Ank, Msantd2, Jrkl, Gm43064, Chaf1a, Kif3c, Hars1, Slc20a1, Pla2g4a, Gpm6b, Litaf, Rpl10, Atg13, Lmnb1, Csf1r, Icmt, Stk35, Gdf11, Gm49339, Dcaf7, Stat3, Sptlc1, Snx25,
Mrps14, Hrh2, Zfp652, Emp3, Hnrnph1, Nckap1, Dnaaf9, Zfp362, Msn, Cbx7, Sike1, Hpf1, Cd226, Impdh1, Hnrnpu, Tmem203, Cd53, Bltp3b, Emp2, Mmp15, Ndrg1, Dennd11, Gcc2, Atp9b, Atrx,
Nav1, Cry2, Hexa, Cspg4, Dsel, Traf2, Gpx3, Pcca, Cenpl, Cstf3, Dhx8, Usp47, Cd300a, Gsdmd, Ppp1cb, Snrpa1, Ep400, Sipa1l3, Phf2, Mtdh, Galnt12, Prex1, Slc43a2, Amdhd2, Zfp516,
Plxnd1, Csk, Gpr68, Dock10, N4bp2, Gbf1, Lnpep, Mrpl32, Adh5, Ezh2, Top2b, Csnk2a1, Cdk17, Ccdc6, Zfp536, Rps15a, Marf1, Nploc4, Rpl3, Slc12a6, Setd1a, Selenot, Atf4, Haus1, Hadha,
Ncf4, Myh9, Naa40, Ipo7, Serf1, Lrrk1, Sh3bgrl, Tent5c, Kctd18, Dcakd, Aimp2, Sidt2, Plekhf1, Rb1, Vrk1, Atp11c, Rbm15, Abcc5, Senp5, Phip, Prr14, Zfp512, Itga4, Kif5b, Bptf,
Glod4, Reep4, Nr4a1, Taf1, Tmem63b, Togaram1, Tfg, Crkl, Il15ra, Siah2, Sema7a, Tuba1b, Tmc6, Dennd2b, 0610030E20Rik, Zfp831, Limk2, Cmtm7, Aopep, Atad1, Zfp106, Depdc7, Septin1, Fbxo25, Tbc1d5,
Zfp384, Rbm18, Zfp598, Pds5a, Ubap2l, Dennd5b, Esyt2, Ubr2, Eloc, Zfp729b, Ap1ar, Ppil6, Clic1, Ppp3cc, Wdr82, Eif4enif1, Cdk1, Adam19, Arhgap5, Tm9sf1, Ap3m1, Rbm8a, Scd1, Msantd3, Sh3bp2,
Ythdf3, Usp42, Alg3, Grb10, Ntaq1, Pphln1-ps1, Rbm20, Tcof1, Strip2, Cisd3, Dgat1, Trim21, Scap, Dph2, Ssr4, Nfkbib, Skp2, Luc7l2, Ptp4a3, Mpv17l2, Lztr1, Hmgcl, Dhx29, Naxe, Il7r,
Exosc10, Parg, Asf1a, Brpf3, Nbr1, Cd28, Lpgat1, Chmp5, Ppp1r12b, Zfp704, Sfxn1, Rac1, Gnai2, Bltp1, Pelp1, Zdhhc2, Krr1, Grsf1, Rngtt, Ddx3y, Rnf34, Eif6, Ndufc2, Tmem106b, Itgb3,
Mtch2, Ehd1, Rabggtb, Yif1b, Papss1, Ift80, Hif1a, Dhx9, Srek1, Sgms1, Tlr8, C1qtnf6, Prkaa1, Mcm9, Slc12a4, Plxna2, Anks1, Ptger2, Bhlhe41, Foxj2, Otud4, H2-Ab1, Bbs9, Dnajc11, Pals1,
Wnk1, Foxj3, Rab8b, Sel1l, Ttyh3, Fignl1, Sft2d3, Selplg, Snrnp200, Ranbp3, Scyl1, Ndfip2, Tasp1, Ccdc28b, Tcp1, Cox11, Yipf6, Prps1l3, Uqcrc2, Cul4b, Lmod2, Abhd13, Dip2c, Tnfrsf18, Man2b1,
Akap13, Cs, Aco2, Ncapg2, Cyb561a3, Dnaaf10, Cav2, Lcorl, Tnks2, Fbxl18, Sh3glb1, Brwd1, Bmpr1a, Pacs2, Dym, Tspan14, Fmnl1, Ccdc127, Gnas, Atl2, Map3k12, Eef2, Cps1, Nudt16l1, Bzw1,
Sec24a, Palld, Paxbp1, Ralgapa2, Snrpd2, Gng2, Mrps22, Itpkb, Mycbp2, Tnpo3, Tox4, Cpt2, Rbbp7, Imp3, Rnf121, Ptp4a2, Cxcl16, Atf2, Plk3, Wdr77, Isyna1, Rtn4, Edil3, Shcbp1, Ulk2,
Atad2b, Alpk3, Mapk9, Etv6, Zap70, Acad11, Tbcd, Zfp597, Aifm2, Ap1g1, Atp8b4, Cct3, Spsb1, Asap1, Pmpca, Rab27a, Phf10, Dnajc5, Nme3, Chd4, Csnk2b, Rras2, Tlcd1, Slc2a6, Nup210,
Upf2, Actn4, Igsf3, Mrpl28, Slc17a6, Eeig1, Pcnx3, Stxbp5, Hyou1, Pom121, Pcgf5, Etnk1, Rps6kb1, Ctnnb1, Derl2, Hells, Smpd2, Arl8a, Capzb, Wdr81, Copg1, H3f3a, Nup37, Ogdh, Slc38a2,
Ece1, Cops2, Rrp1, Bcl7a, Mef2a, Sobp, Rnaseh2b, Atrnl1, Ptpn3, Ckb, Suox, Gatad2b, Prmt2, Tmed3, Birc2, Srpk1, Arf6, Dpep2, Pla2g12a, Cnksr3, Avl9, Tpp1, Kcnj5, Prkci, Usp9x,
Lrrc58, Ppp6r1, Coq8a, Nrn1, Nmd3, Matr3, Pglyrp1, Fhod3, Epm2aip1, Khnyn, Wars1, Stk38l, Tada1, Nrp2, Nol10, Tnfaip3, Sec11a, Eif2ak3, Mtmr10, Ldlrap1, Bmp2k, Uck2, Asph, Sf3a1, Trafd1,
Ddx1, Atg16l1, Numb, Taf12, Arf3, Ciao2a, Slfn5, Casp6, Mccc2, Cdadc1, Mfap3, Zfr, Rictor, Arfrp1, Sdc4, Dmpk, Lrrc42, Sypl1, Mars2, Plaa, Emg1, Nvl, Rnf41, Eya3, Pomt2,
Zfp518a, Aacs, Rab8a, Clstn1, Arf4, Zbtb37, Smc3, Dapk3, Pde3b, Raly, Stxbp3, Kbtbd2, Nfya, Bpnt2, Taf7, Cops4, Maml3, Slc30a5, Ralgps2, Zc3h12c, Braf, Atf6, Capg, Rundc3b, Strbp,
Dolk, Pcm1, Ncoa2, Tnks, Ctbp1, Ddx11, Mbtd1, Mafg, Dctn2, Bicd2, Sertad2, Tpcn1, Sp1, Wipi2, Slc25a4, Snrk, Vapb, Pptc7, Mettl25b, Wdr26, Pten, Ckap5, Dgkd, Tnfrsf26, Tmem248,
Nup153, E130308A19Rik, Plod3, Tpp2, Itga7, Parp1, Mcm5, R3hdm4, Oxsm, Lrrc41, Usp49, Ndufs4, Rps3, Stip1, H1f1, Gda, Tmem170b, Sft2d2, Hdgf, Ficd, Fastk, Naa25, Tspan3, Clcf1, Edc4,
C2cd3, Stradb, Zfp281, Phtf1, Ccr4, Ints7, Klf4, Prmt5, Casp2, Mepce, Mapk1, Trappc8, Sec23b, Cav1, Osbpl7, Abcb1b, Add3, Tef, Kbtbd3, Rab35, Dcaf13, Ddx21, Mat2b, Pkp4, Acsl3,
Ccp110, Tle4, Zc3h4, Mrpl39, Ark2n, Pxdn, Dpm1, Six5, Ppp3cb, Cenpb, Tmcc1, Synj1, Clp1, Gas2l3, Gpam, Slc6a8, Esf1, Msc, Asb2, H2-Q4, Cep97, Fis1, Ssr3, Sf3b2, Dcp2,
Bfar, Cnot11, Scamp3, Timm8b, Axl, Gse1, Sin3a, Rapgef1, Mgat1, Serinc1, Phc3, Map1lc3a, Apbb1, Col1a2, Dock11, Sos2, Mthfd1, Rplp0, Prkacb, Notch3, Cip2a, Slc35e1, Cnot6l, Pop4, Kmt2b,
Tmeff1, Tjap1, Mios, Riok2, Senp1, Mdm4, Rtcb, Rnh1, Lmtk2, Blmh, Zbtb34, Nkrf, Nadk, Rangap1, Nifk, Atf7ip, Slc35f6, Plcd1, Firrm, Sgo1, 5031439G07Rik, P3h1, Pbx2, Zfp217, Kremen2,
Atl3, Marchf6, Nom1, Myo1f, Herc2, Smu1, Unc50, Nufip2, Fbxo11, Dnmt3a, Extl3, Pja2, Socs7, Mtcl2, Klhl30, Exosc9, Dpysl4, Ube2r2, Sorcs2, Gm57857, Stard7, Rbms1, Sf3b1, Atp1a1, P2rx7,
Mad2l1, Jmy, Sft2d1, Mbtps2, Znrf1, Kat2a, Shb, Tbc1d10c, Hdac4, Ilk, Mrtfb, Tank, Slc35a1, Arnt, Gtf2h5, Rabgap1l, Ddb1, Arcn1, Lmln, Hhex, Tsn, Phf20l1, Ccser1, Trappc9, Irf1,
Actl6a, Setdb1, Ilf3, Hnrnpdl, Ciapin1, Gphn, Stxbp2, Exo1, Rnd3, Zfp282, Slc5a3, Tsg101, Tox, Fto, Camsap2, C8b, Ralbp1, Cyp51, Akr1c18, Dguok, AI467606, Ell, Lrrc59, Ptpn4, Ugt1a7c,
Erf, Ei24, Rnf44, Ift172, Ehd4, Ppil3, Med13, Hsp90b1, Icos, Ap3d1, Usp7, Mmut, Clock, Becn1, Crebbp, Chd1, Klf13, Kdm1a, Rnmt, Kcnip2, Dock9, Arhgap12, Asb8, Agtrap, Eif2s2,
Map2k4, Samhd1, Pdzd8, Card19, Dhx30, Prrc1, Snx8, Fryl, Rpusd2, Herpud1, Purg, Armc8, Tsc22d1, Smg1, Gpbp1, Dio2, Cmtm3, Ak3, Htt, Sulf2, Reps1, Srp68, Tspan2, Ppp1r15b, Vps9d1,
Vcpip1, Mark3, Lamp1, Isy1, Ubp1, Lmbr1, Adcy6, Mtmr4, Il2rb, Dhdds, Nhlrc2, Lpin2, Psma4, Saysd1, Coq6, Tmed4, Scaf11, Itgb1bp1, Cxcr4, Ptpn22, Noc2l, Aqp11, Atp6v1d, Jak2, Tpm4,
Ccnd2, Ankrd28, Zer1, Cdk16, St3gal1, Cnnm4, Birc3, Stx12, Dync1li2, Lgals8, Add1, Rab5c, Sp4, Rftn1, Ikzf2, Lfng, Xylt1, Ndufb11, Mis12, Prr14l, Suclg1, Acer3, Cenpe, Arrdc3, Nup85,
Fkbp4, Slc15a4, Sla, Sirpa, Nav2, Ddx54, Alkbh4, Ppip5k2, Atp5f1a, D16Ertd472e, Man1a2, Rnf168, Fan1, Fnbp4, Grcc10, Secisbp2l, Shprh, Trim24, Gpn2, Aldh18a1, Poldip3, Xpnpep3, Nup93, Arhgap17, Anapc1,
Mmd, G3bp2, Psd3, Mrfap1, Nup58, Dock2, Rab3ip, Tmem101, Ubap2, Smim13, Tgfbi, Usb1, Ifngr1, Svil, Tpm1, Pias2, Atp6v1e1, Mfn1, Atp13a3, Cyp11a1, Apbb1ip, Gimap3, Ncapg, Nisch, Timm9,
Cad, Tor1aip2, Hif1an, Chd8, Gatd1, Pclaf, Pros1, Khdrbs1

Targets supported by Luciferase Reporter Assay (3):
- Gpr85 (G protein-coupled receptor 85)
- Calcr (calcitonin receptor)
- Ctsk (cathepsin K)

Targets supported by qCLASH (1):
Atxn3
